# Buprenorphine Action Pathway

Organism: Rattus norvegicus
Source: SMPDB, Enrichment Map gene sets
Note: members projected from human orthologs

Genes (27):
- Adra1a (adrenoceptor alpha 1A)
- Atp1a1 (ATPase Na+/K+ transporting subunit alpha 1)
- Atp1a2 (ATPase Na+/K+ transporting subunit alpha 2)
- Atp1a3 (ATPase Na+/K+ transporting subunit alpha 3)
- Atp1a4 (ATPase Na+/K+ transporting subunit alpha 4)
- Atp1b1 (ATPase Na+/K+ transporting subunit beta 1)
- Atp1b2 (ATPase Na+/K+ transporting subunit beta 2)
- Atp1b3 (ATPase Na+/K+ transporting subunit beta 3)
- Cacna1a (calcium voltage-gated channel subunit alpha1 A)
- Cacna2d2 (calcium voltage-gated channel auxiliary subunit alpha2delta 2)
- Cacnb1 (calcium voltage-gated channel auxiliary subunit beta 1)
- Chrna4 (cholinergic receptor nicotinic alpha 4 subunit)
- Chrnb2 (cholinergic receptor nicotinic beta 2 subunit)
- Drd1 (dopamine receptor D1)
- Fxyd2 (FXYD domain-containing ion transport regulator 2)
- Grin1 (glutamate ionotropic receptor NMDA type subunit 1)
- Grin2a (glutamate ionotropic receptor NMDA type subunit 2A)
- Htr1a (5-hydroxytryptamine receptor 1A)
- Kcnd2 (potassium voltage-gated channel subfamily D member 2)
- Oprm1 (opioid receptor, mu 1)
- Pcsk2 (proprotein convertase subtilisin/kexin type 2)
- Pomc (proopiomelanocortin)
- Scn10a (sodium voltage-gated channel alpha subunit 10)
- Scn1b (sodium voltage-gated channel beta subunit 1)
- Slc6a2 (solute carrier family 6 member 2)
- Slc6a3 (solute carrier family 6 member 3)
- Slc6a4 (solute carrier family 6 member 4)

Identifier: SMP0000684
